VC2
Caenorhabditis elegans, Alliance of Genome Resources curated wild-type expression

Hermaphrodite specific ventral cord motor neuron innervates vulval muscles and ventral body muscles

Identifier: WBbt:0004619
Parent terms: is a VC neuron

Genes expressed here (34):
- cdh-3 (Cadherin-3): (Nematoda Life Stage, in situ reporter) PMID:9012534
- ceh-100 (Homeobox domain-containing protein): (L4 larva Ce, expression assay) PMID:32814896
- ceh-13 (Homeobox protein ceh-13): (L4 larva Ce, in situ reporter) PMID:32814896
- ceh-20 (Homeobox protein ceh-20): (L4 larva Ce, expression assay) PMID:32814896
- ceh-21 (Homeobox protein ceh-21): (L4 larva Ce, in situ reporter) PMID:32814896
- ceh-30 (Homeobox protein ceh-30): (L4 larva Ce, in situ reporter) PMID:32814896
- ceh-38 (Homeobox protein ceh-38;One cut domain family member): (L4 larva Ce, in situ reporter) PMID:32814896
- ceh-39 (Homeobox protein ceh-39): (L4 larva Ce, in situ reporter) PMID:32814896
- ceh-41 (Homeobox domain-containing protein): (L4 larva Ce, in situ reporter) PMID:32814896
- ceh-44 (Homeobox protein cut-like ceh-44): (L4 larva Ce, expression assay) PMID:32814896
- ceh-48 (One cut domain family member): (L4 larva Ce, in situ reporter) PMID:32814896
- ceh-58 (Homeobox domain-containing protein): (L4 larva Ce, expression assay) PMID:32814896
- ceh-74 (Homeobox domain-containing protein): (L4 larva Ce, in situ reporter) PMID:32814896
- ceh-82 (Homeobox domain-containing protein): (L4 larva Ce, in situ reporter) PMID:32814896
- ceh-88 (Homeobox domain-containing protein): (L4 larva Ce, in situ reporter) PMID:32814896
- ceh-89 (Homeodomain-only protein): (L4 larva Ce, expression assay) PMID:32814896
- cho-1 (High-affinity choline transporter 1): (Nematoda Life Stage, in situ reporter) PMID:26705699
- coq-8 (Atypical kinase coq-8, mitochondrial): (Nematoda Life Stage, in situ reporter) PMID:16412698
- dsh-1 (DiSHevelled related): (Nematoda Life Stage, in situ reporter) PMID:21912529
- exc-7 (RRM domain-containing protein): (newly molted young adult hermaphrodite Ce, expression assay) PMID:32550450
- ida-1 (Receptor-type tyrosine-protein phosphatase-like ida-1): (Nematoda Life Stage, in situ reporter) PMID:15180830
- lin-11 (Protein lin-11): (L4 larva Ce, expression assay) PMID:32814896; (Nematoda Life Stage, in situ reporter) PMID:17237514
- lin-39 (Homeobox protein lin-39): (Nematoda Life Stage, in situ reporter) PMID:35226663; (L4 larva Ce, in situ reporter) PMID:32814896
- lin-41 (Protein lin-41): (Nematoda Life Stage, expression assay) PMID:35622497
- mab-5 (Homeobox protein mab-5): (L4 larva Ce, in situ reporter) PMID:32814896
- nsy-7 (Transcription factor nsy-7): (L4 larva Ce, in situ reporter) PMID:32814896
- pag-3 (Zinc finger protein GFI1 homolog pag-3): (Nematoda Life Stage, immunohistochemistry) PMID:11923211
- prkl-1 (LIM zinc-binding domain-containing protein): (Nematoda Life Stage, in situ reporter) PMID:21912529
- unc-17 (Vesicular acetylcholine transporter unc-17): (Nematoda Life Stage, in situ reporter) PMID:26705699
- unc-4 (Homeobox protein unc-4): (L4 larva Ce, expression assay) PMID:32814896
- unc-62 (Homeobox protein unc-62): (L4 larva Ce, in situ reporter) PMID:32814896
- vab-7 (Homeobox protein vab-7): (Nematoda Life Stage, immunohistochemistry) PMID:11861469; (L4 larva Ce, expression assay) PMID:32814896
- vang-1 (Vang-like protein): (Nematoda Life Stage, in situ reporter) PMID:21912529
- zag-1 (Zinc finger E-box-binding homeobox protein zag-1): (L4 larva Ce, in situ reporter) PMID:32814896
